AKT8 murine leukemia virus: curated Gene Ontology annotations
Source: UniProt-GOA
Evidence codes: ISS sequence or structural similarity

response to growth hormone (biological process, GO:0060416)
- V-AKT (AKT kinase-transforming protein): involved in, ISS

response to insulin-like growth factor stimulus (biological process, GO:1990418)
- V-AKT: involved in, ISS
